GO term: calyx of Held
Species: Rattus norvegicus
Database: Gene Ontology annotations
Description: The terminal specialization of a calyciferous axon which forms large synapses in the mammalian auditory central nervous system.
Identifier: GO:0044305
Parent terms: is a axon terminus
Aspect: cellular component
Evidence codes: EXP inferred from experiment; IDA direct assay; IEA electronic annotation; IMP mutant phenotype; ISO sequence orthology; NAS non-traceable author statement

Genes annotated directly (19):
- Aak1 (AP2 associated kinase 1): is active in, EXP PMID:33376223; IDA PMID:33376223
- Adora1 (adenosine A1 receptor): is active in, EXP PMID:12963795; IDA PMID:12963795
- Atp1a3 (ATPase Na+/K+ transporting subunit alpha 3): is active in, IDA PMID:17220883
- Cacna1a (calcium voltage-gated channel subunit alpha1 A): is active in, IDA PMID:25533484
- Calb1 (calbindin 1): is active in, IDA PMID:15355314
- Glra1 (glycine receptor, alpha 1): is active in, IDA PMID:23175852
- Htr1b (5-hydroxytryptamine receptor 1B): is active in, EXP PMID:17067296; IDA PMID:17067296
- Kcna1 (potassium voltage-gated channel subfamily A member 1): is active in, IDA PMID:14614103 | located in, IEA
- Kcna2 (potassium voltage-gated channel subfamily A member 2): is active in, EXP PMID:12777451; IDA PMID:12777451; NAS PMID:12777451; IDA PMID:14614103 | located in, IEA
- Kcna3 (potassium voltage-gated channel subfamily A member 3): is active in, IDA PMID:14614103 | located in, IEA
- Kcnc1 (potassium voltage-gated channel subfamily C member 1): is active in, IDA PMID:14614103
- Kcnc4 (potassium voltage-gated channel subfamily C member 4): is active in, IDA PMID:14614103
- Kcnk2 (potassium two pore domain channel subfamily K member 2): located in, IDA PMID:15261098
- Kcnq5 (potassium voltage-gated channel subfamily Q member 5): is active in, IDA PMID:17912742; EXP PMID:21666672; IDA PMID:21666672
- Ncs1 (neuronal calcium sensor 1): is active in, IDA PMID:11910115; IMP PMID:11910115
- Tprg1l (tumor protein p63 regulated 1-like): is active in, IDA PMID:26212709; IMP PMID:26212709 | located in, IDA PMID:26212709
- Unc13a (unc-13 homolog A): is active in, ISO | located in, ISO
- Unc13b (unc-13 homolog B): is active in, ISO | located in, ISO
- Unc13c (unc-13 homolog C): is active in, ISO | located in, ISO

Genes annotated directly: is active in, ISO (12):
Actb Actg1 Actg1l1 Git1 Git2 Kcnc3 Nos1 Prkca Prkcb Rimbp2 Septin5 Tspoap1

Genes annotated directly: is active in, IEA; ISO (7):
- Calm2 (calmodulin 2)
- Itsn1 (intersectin 1)
- Calm3 (calmodulin 3)
- Cplx2 (complexin 2)
- Cplx1 (complexin 1)
- Calm1 (calmodulin 1)
- Prkcg (protein kinase C, gamma)
